# Hypoplastic Left Heart Syndrome

Organism: Homo sapiens
Source: Harmonizome dataset DisGeNET Gene-Disease Associations
Set type: disease
Association: gene-disease associations curated from genetic association studies
Measurement: genetic association by data aggregation from genome-wide association and other genetic association studies

A congenital heart disease characterized by abnormal development of the left-sided structures of the heart. (Human Disease Ontology, DOID_9955)

Genes (34):
- ACSS2 (acyl-CoA synthetase short chain family member 2)
- ADCY5 (adenylate cyclase 5)
- ADRB1 (adrenoceptor beta 1)
- APOE (apolipoprotein E)
- C16orf95 (chromosome 16 open reading frame 95)
- CAMK2G (calcium/calmodulin dependent protein kinase II gamma)
- CAMK4 (calcium/calmodulin dependent protein kinase IV)
- CHDH (choline dehydrogenase)
- ELN (elastin)
- ENSA (endosulfine alpha)
- ERBB4 (erb-b2 receptor tyrosine kinase 4)
- ETS1 (ETS proto-oncogene 1, transcription factor)
- FGFR1 (fibroblast growth factor receptor 1)
- FXN (frataxin)
- GJA1 (gap junction protein alpha 1)
- HAND1 (heart and neural crest derivatives expressed 1)
- HDAC9 (histone deacetylase 9)
- MCTP2 (multiple C2 and transmembrane domain containing 2)
- MGAT4A (alpha-1,3-mannosyl-glycoprotein 4-beta-N-acetylglucosaminyltransferase A)
- MYH6 (myosin heavy chain 6)
- MYH7 (myosin heavy chain 7)
- MYH7B (myosin heavy chain 7B)
- NKX2-5 (NK2 homeobox 5)
- NOTCH1 (notch receptor 1)
- PCDHA13 (protocadherin alpha 13)
- PCDHA9 (protocadherin alpha 9)
- PKD1L2 (polycystin 1 like 2 (gene/pseudogene))
- PLN (phospholamban)
- RBFOX2 (RNA binding fox-1 homolog 2)
- SAP130 (Sin3A associated protein 130)
- SYNPR (synaptoporin)
- TAFAZZIN (tafazzin, phospholipid-lysophospholipid transacylase)
- TBX1 (T-box transcription factor 1)
- TNNT2 (troponin T2, cardiac type)

Link: https://www.disgenet.org/browser/0/1/0/C3280795
